Organism: Mus musculus
Source: miEAA, NPInter mature

microRNAs (3):
- mmu-miR-153-3p
- mmu-miR-346-5p
- mmu-miR-452-3p

microRNA set: NONMMUG035243
